# acetyl-CoA biosynthetic process (GO:0006085)

Organism: Drosophila melanogaster
Source: FlyEnrichr library GO Biological Process GeneRIF Predicted zscore
Set type: genes predicted for the term from their co-expression with genes already linked to it

Genes (89):
Gal, bgm, SdhB, tsl, mxt, tn, nec, RFeSP, Aldh, Srpk79D, modSP, Vha55, up, smp-30, Spn42Dd, Gpdh1, jar, Mpc1, mlt, CrzR, mAcon1, cry, wdp, Marf, Desat1,
eas, Mfe2, anchor, Zasp52, Gpo1, whd, foxo, SERCA, Alas, Treh, Acsl, Dif, SPE, dsb, pug, Idh, Men, Mlp84B, D2hgdh, Eno, stmA, Lpin, Iris, Gk1, HDAC6,
Wdr62, Amph, Est-6, Sesn, Tps1, Irk2, bdl, Rim2, Oda, Nha1, IscU, speck, if, CLIP-190, Indy, sls, LpR1, Fhos, PKD, svp, Gba1b, Strn-Mlck, fbl, Idgf4, t,
PGRP-LC, Gnmt, wat, mino, Fmo-2, betaTub97EF, Pink1, wupA, Nep4, Adh, Npl4, sals, Zasp66, Nha2
